positive regulation of cell cycle process
Homo sapiens, Gene Ontology annotations

Any process that increases the rate, frequency or extent of a cellular process that is involved in the progression of biochemical and morphological phases and events that occur in a cell during successive cell replication or nuclear replication events.

Identifier: GO:0090068
Parent terms: is a regulation of cell cycle process; is a positive regulation of cell cycle
Regulates: positively regulates cell cycle process
Child terms with annotated genes: positive regulation of nuclear cell cycle DNA replication (6); positive regulation of centrosome duplication (3); positive regulation of cytokinesis (47); positive regulation of DNA endoreduplication (2); positive regulation of meiotic nuclear division (10); positive regulation of mitotic nuclear division (42); positive regulation of sister chromatid cohesion (10); positive regulation of centriole replication (11); positive regulation of mitotic centrosome separation (2); positive regulation of chromosome segregation (27); positive regulation of G0 to G1 transition (4); positive regulation of mitotic cell cycle spindle assembly checkpoint (21); positive regulation of cell cycle phase transition (110); positive regulation of meiotic DNA double-strand break formation (1); positive regulation of mitotic DNA damage checkpoint (1); positive regulation of replicative senescence (1); positive regulation of synaptonemal complex assembly (1); positive regulation of mitotic nuclear envelope disassembly (1); positive regulation of chromosome separation (30); positive regulation of spindle assembly (8)
Aspect: biological process
Evidence codes: IDA direct assay; IEA electronic annotation; IMP mutant phenotype; ISS sequence or structural similarity

Genes annotated directly (5):
- LEF1 (lymphoid enhancer binding factor 1): involved in, IDA PMID:19653274
- NUDT16 (nudix hydrolase 16): involved in, IMP PMID:20385596
- PRMT6 (protein arginine methyltransferase 6): involved in, IDA PMID:32828318
- RCC1 (regulator of chromosome condensation 1): involved in, IDA PMID:26864624
- USP19 (ubiquitin specific peptidase 19): involved in, ISS

Genes annotated directly: involved in, IEA (5):
- AURKA (aurora kinase A)
- AURKB (aurora kinase B)
- AURKC (aurora kinase C)
- CEP120 (centrosomal protein 120)
- TBX20 (T-box transcription factor 20)

Further genes annotated to more specific terms (238):
TGFB1, POC1B, PLCG2, GEN1, ANAPC7, MRGPRX2, KIF14, DYNLRB1, TGFA, NSFL1C, CPAP, CUL3, SMC4, ARF6, CDC14B, LRP5, WNK1, FBXO5, STXBP4, MACROH2A1, EXOC7, NPR2, CCNE1, REDIC1, ZNF16,
PAF1, PDGFRB, KAT5, PPP1R10, RAB11FIP3, CPSF3, MIR21, CDCA8, ESPL1, PRKCE, DYNC1H1, INO80, MIR214, DDX11, TAS2R13, RAD51C, RAD51AP1, PRDM9, OR2A4, STIL, CDC25A, UBE2E2, BTC, OR1A2, RAD18,
NANOGP8, ATAD5, PTENP1-AS, OOEP, RDX, PIM1, KIF23, DYNLT3, SMC5, EGFR, DYNLRB2, TFDP1, EIF4G1, CDC25B, FGF10, IL1B, E2F8, DYNC1I1, HNRNPU, MAP10, ROCK2, SVIL, CYP1A1, RAB11A, DDR2,
RHOA, ANKRD31, RAD21, PRAP1, RCC2, CDC25C, STRA8, TP63, EREG, OPN1LW, NPM2, KIF20B, AIF1, MAPK15, MIR520A, MAP3K20, CCNB1, PLCB1, KCNA5, CDK10, SKA1, VPS4B, PPP1R35, NCAPG2, CDK4,
CEP295, PDGFB, SMC2, SMARCD3, ADAM17, CDC14A, MAD2L1, KMT2E, DYNC1I2, CSPP1, KAT2B, BRD4, CXCR5, SMC6, PLK4, CCND1, NCAPG, DYRK3, CIT, RAD51B, SASS6, RHNO1, PLSCR1, DBF4B, KLHL18,
LSM10, RRM2B, CDC6, DYNLL2, CD28, ANAPC11, RGCC, STOX1, ADAMTS1, INSR, UBE2C, CHMP3, NUP62, SLF2, MAD1L1, UBXN2B, MIR519D, SIRT2, NUMA1, TPR, MIR222, MIR221, RPTOR, DDRGK1, DYNLL1,
DMRT1, RRM1, NPM1, TBX2, SACK1D, DTL, PKP4, SSTR5, BECN1, GLI1, SPAG5, CCNE2, BUB1, CENPV, EDN3, CCDC15, DDX3X, PHOX2B, RB1, NUSAP1, CCND3, BIRC5, CDC73, C11orf98, PKN2,
NSMCE2, AKT1, IL1A, INCENP, EGF, ATRX, MBLAC1, MIR520H, PKP3, SPAST, TNF, EZH2, GIPC1, MIR515-1, WIZ, EPGN, SOX15, CDC20, RXFP3, TERT, CDC14C, DYNC1LI1, IGF2, DLGAP5, SLF1,
E2F7, OPN1MW, ECT2, LSM11, RRM2, FEN1, CDC7, MIR372, PLK1, CCND2, XRCC3, IGF1, GPSM2, NDC80, ANKRD17, CDC42, DRD2, DBF4, DYNLT1, MEIOSIN, TAS1R2, MIR208A, CDC16, INS, CDK1,
MAD2L1BP, CDC23, RACGAP1, MIR29A, ANAPC5, MIR495, DRD3, NCAPH, SKA3, PHIP, PAGR1, EDN1, MTBP
